# uridine catabolic process

Organism: Rattus norvegicus
Source: Gene Ontology annotations
Aspect: biological process
Evidence codes: IBA biological aspect of ancestor; IEA electronic annotation; ISO sequence orthology

The chemical reactions and pathways resulting in the breakdown of uridine, uracil riboside, a ribonucleoside very widely distributed but occurring almost entirely as phosphoric esters in ribonucleotides and ribonucleic acids.

Genes annotated directly (2):
- Upp2 (uridine phosphorylase 2): involved in, IBA; IEA; ISO
- Upp1 (uridine phosphorylase 1): involved in, IBA; IEA; ISO

Identifier: GO:0006218
Synonyms: uridine breakdown; uridine catabolism; uridine degradation
Parent terms: is a uridine metabolic process; is a pyrimidine ribonucleoside catabolic process
